Organism: Homo sapiens
Source: Rat Genome Database disease ontology annotations
Evidence codes: EXP inferred from experiment; IAGP association of genotype and phenotype; ISO sequence orthology

Genes annotated directly (5):
- FOXO4 (forkhead box O4): ISO PMID:23292333
- ANKK1 (ankyrin repeat and kinase domain containing 1): IAGP PMID:18669994
- DRD2 (dopamine receptor D2): IAGP PMID:18669994
- HECTD4 (HECT domain E3 ubiquitin protein ligase 4): EXP from CTD PMID:35713687
- ALDH2 (aldehyde dehydrogenase 2 family member): EXP from CTD PMID:26711020

Further genes annotated to more specific terms (46):
- ANK3 (ankyrin 3)
- APOE (apolipoprotein E)
- ARHGEF10 (Rho guanine nucleotide exchange factor 10)
- AVP (arginine vasopressin)
- BPIFA1 (BPI fold containing family A member 1)
- C3 (complement C3)
- C5 (complement C5)
- CAMK2A (calcium/calmodulin dependent protein kinase II alpha)
- CAT (catalase)
- CRHR1 (corticotropin releasing hormone receptor 1)
- DIO3 (iodothyronine deiodinase 3)
- DNMT1 (DNA methyltransferase 1)
- DNMT3B (DNA methyltransferase 3 beta)
- EHMT2 (euchromatic histone lysine methyltransferase 2)
- GABRB3 (gamma-aminobutyric acid type A receptor subunit beta3)
- GABRG2 (gamma-aminobutyric acid type A receptor subunit gamma2)
- GRIN2B (glutamate ionotropic receptor NMDA type subunit 2B)
- HDAC2 (histone deacetylase 2)
- HDAC4 (histone deacetylase 4)
- HSD11B2 (hydroxysteroid 11-beta dehydrogenase 2)
- HTR2A (5-hydroxytryptamine receptor 2A)
- IGF1 (insulin like growth factor 1)
- IGF1R (insulin like growth factor 1 receptor)
- MAT2A (methionine adenosyltransferase 2A)
- MECP2 (methyl-CpG binding protein 2)
- MIR326 (microRNA 326)
- MIR7-3 (microRNA 7-3)
- MTR (5-methyltetrahydrofolate-homocysteine methyltransferase)
- NOS1 (nitric oxide synthase 1)
- NR3C2 (nuclear receptor subfamily 3 group C member 2)
- OPRK1 (opioid receptor kappa 1)
- OPRL1 (opioid related nociceptin receptor 1)
- PDYN (prodynorphin)
- PER2 (period circadian regulator 2)
- PNOC (prepronociceptin)
- POMC (proopiomelanocortin)
- PRL (prolactin)
- PTEN (phosphatase and tensin homolog)
- RASGRF1 (Ras protein specific guanine nucleotide releasing factor 1)
- RHOA (ras homolog family member A)
- RPS6KA1 (ribosomal protein S6 kinase A1)
- SETD7 (SET domain containing 7, histone lysine methyltransferase)
- SLC25A12 (solute carrier family 25 member 12)
- SLC6A4 (solute carrier family 6 member 4)
- TLR4 (toll like receptor 4)
- UBE3A (ubiquitin protein ligase E3A)

Disease: alcohol-induced mental disorder
Disorders stemming from the misuse and abuse of alcohol.
Identifier: DOID:251
Synonyms: alcohol-induced disorder; alcohol-induced disorders
Parent terms: is a substance-induced psychosis; is a Alcohol-Induced Disorders, Nervous System
Child terms with annotated genes: fetal alcohol spectrum disorder (46); alcoholic psychosis (1)
